microRNA: gga-miR-12244-5p
Species: Gallus gallus
Database: miRDB v6.0
Method: targets predicted by MirTarget, scored from 50 to 100; a score above 80 is most likely real

Predicted targets, score 80 to 90 (56):
ARFRP1, ARRDC1, BTRC, CACNG5, CBP2Q1A, CDC25A, CEPT1, CHRNA8, COQ8A, CTNND2, DCUN1D1, EPDR1, FBXO45, GAS7, GNB5, GPR39, GRK5, GSS, INTS2, KCND2, KCNN1, KPNA1, LOC101750517, LOC419250, LRRC2,
MBD5, METTL22, MFAP1, MTMR9, MYOG, PLK2, PRSS23, PTBP2, QSOX2, RAPGEF2, RASGRP1, RBPJ, RNF152, RNF215, SALL3, SETD4, SH3PXD2A, SHISA1, SNX10, STAMBP, STAT4, TBLX1, TCF3, TIMP3, TMEM229B,
TRABD, UBE2L3, UBN2, VAMP7, VSX1, ZHX3

Predicted targets, score 90 to 100 (27):
- RAB11A (RAB11A, member RAS oncogene family)
- AFDN (afadin, adherens junction formation factor)
- MAML2 (mastermind like transcriptional coactivator 2)
- TMEM170B (transmembrane protein 170B)
- PTBP1 (polypyrimidine tract binding protein 1)
- SS18 (SS18, nBAF chromatin remodeling complex subunit)
- EDN2 (endothelin 2)
- DNER (delta/notch like EGF repeat containing)
- SUDS3 (SDS3 homolog, SIN3A corepressor complex component)
- CACNA1C (calcium voltage-gated channel subunit alpha1 C)
- CHL1 (cell adhesion molecule L1 like)
- ZDHHC3 (zinc finger DHHC-type containing 3)
- RASL11B (RAS like family 11 member B)
- UBE2E2 (ubiquitin conjugating enzyme E2 E2)
- DYRK2 (dual specificity tyrosine phosphorylation regulated kinase 2)
- ZNRF2 (zinc and ring finger 2)
- RASGEF1C (RasGEF domain family member 1C)
- LARP1 (La ribonucleoprotein domain family member 1)
- VLDLR (very low density lipoprotein receptor)
- QPCTL (glutaminyl-peptide cyclotransferase like)
- NEK9 (NIMA related kinase 9)
- RNF44 (ring finger protein 44)
- ZMYND11 (zinc finger MYND-type containing 11)
- AGAP1 (ArfGAP with GTPase domain, ankyrin repeat and PH domain 1)
- UBE2J1 (ubiquitin conjugating enzyme E2 J1)
- PXK (PX domain containing serine/threonine kinase like)
- MBTPS2 (membrane bound transcription factor peptidase, site 2)

Transcript models since retired from RefSeq, score 80 or more (61):
XM_015280450, XM_015286498, XM_015290738, XM_015286547, XM_004949281, XM_015287332, XM_015293214, XM_015288288, XM_015289883, XM_015286584, XM_015298708, XM_015280446, XM_015286633, XM_004949286, XM_015298711, XM_015286598, XM_015288813, XM_015286473, XM_015298362, XM_015286485, XM_015298710, XM_015286558, XM_004949283, XM_015290737, XM_004949285,
XM_015286652, XM_015293216, XM_015281985, XM_015287334, NM_001012585, XM_015287331, XM_015289876, XM_015287325, XM_015299414, XM_015286578, XM_015286808, XM_015289884, XM_004949282, XM_015286510, XM_015287333, XM_004942264, XM_015286441, XM_015280443, XM_015280444, XM_015284534, XM_015280445, XM_015280448, XM_015283792, XM_015286643, XM_015273697,
XM_015286607, XM_015282263, XM_015289830, XM_001233410, XM_015286581, XM_004941735, XM_004949280, XM_015286507, XM_015279848, XM_015286464, XM_015286657
